Streak gonad
Homo sapiens, DisGeNET, all sources

UMLS: C0266360
Class: Congenital Abnormality

Score below 0.1, mostly text-mined (9):
SRY, AMH, PGD, POU5F1, SLC35A2, UGT1A, WT1, POU5F1P3, POU5F1P4
